cuboidal/columnar epithelium
Drosophila melanogaster, FlyBase phenotype annotations (phenotypic class, or the anatomical structure affected)

An epithelium consisting of columnar shaped cells.

Identifier: FBbt:00007027
Parent terms: is a epithelium
Child terms with annotated genes: epidermis (332); wing pouch (14); mesothoracic tergum primordium (1); wing hinge primordium (4); disc epithelium proper (21); oocyte associated follicular epithelium (21); adult posterior midgut epithelium (41); adult anterior midgut epithelium (1); dorsal air sac primordium (59); midgut epithelium (117); terminal epithelium of testis (1)
Further genes annotated only to more specific terms: 513

Genes whose perturbation gives this phenotype (1):
- trol (terribly reduced optic lobes): trol<JO271.49> (larval stage) PMID:36343860
